# presumptive structure

Organism: Danio rerio
Source: FishEnrichr library Anatomy GeneRIF Predicted zscore
Set type: genes predicted for the term from their co-expression with genes already linked to it

Genes (47):
tfap2a gpc4 nr2f1a pou3f2b amotl2a cdon her8a boc pitx3 mdka gli2a gli2b hoxd4a sox2 fgfr2 foxc1a nrarpa dlx3b sox11a col4a6 ptch2 crabp2a otx2b alcamb col4a5
dmbx1a ascl1b gbx2 lamb1a wnt5b six3b nr2e1 rax pcdh18b epha4a olig4 cdh2 sec31a yap1 dla notch3 isl2a smo znf503 wls dld neurog1
